# positive regulation of protein targeting to membrane

Organism: Canis lupus familiaris
Source: Gene Ontology annotations
Aspect: biological process
Evidence codes: IBA biological aspect of ancestor; IEA electronic annotation; ISS sequence or structural similarity

Any process that increases the frequency, rate or extent of the process of directing proteins towards a membrane, usually using signals contained within the protein.

Genes annotated directly (3):
- C2CD5 (C2 calcium dependent domain containing 5): involved in, IBA; IEA
- ERBB2 (erb-b2 receptor tyrosine kinase 2): involved in, ISS
- TCAF1 (TRPM8 channel associated factor 1): involved in, IBA; IEA

Genes annotated directly: involved in, IEA (7):
HRAS, KCNB1, MFF, MIEF1, PRNP, STOM, TCAF2

Identifier: GO:0090314
Parent terms: is a positive regulation of cellular process; is a regulation of protein targeting to membrane; is a positive regulation of establishment of protein localization
Regulates: positively regulates protein targeting to membrane
